Organism: Danio rerio
Source: Gene Ontology annotations
Aspect: molecular function
Evidence codes: IBA biological aspect of ancestor

Genes annotated directly (1):
- bcl10 (BCL10 immune signaling adaptor): enables, IBA

GO term: protein kinase B binding
Binding to protein kinase B, an intracellular kinase that is important in regulating glucose metabolism.
Identifier: GO:0043422
Synonyms: Akt binding; PKB binding
Parent terms: is a protein kinase binding
